Organism: Homo sapiens
Source: Human Reference Atlas ASCT+B tables
Organ: allen brain
References: Siletti, Kimberly et al. 2022. "Transcriptomic diversity of cell types across the adult human brain." bioRxiv. https://doi.org/10.1101/2022.10.12.511898; https://doi.org/10.1101/2022.10.12.511898

Gene markers (3):
- OR2B4P (olfactory receptor family 2 subfamily B member 4 pseudogene)
- RP11-624A4.2
- MGC4859 (uncharacterized LOC79150)

Cell type: Epen_72, allen brain
Located in: brain
